# cytoplasmic membrane-bounded vesicle lumen

Organism: Homo sapiens
Source: Harmonizome dataset GO Cellular Component Annotations 2015
Set type: cellular component

The volume enclosed by the membrane of a cytoplasmic membrane-bounded vesicle. (Gene Ontology, GO_0060205)

Genes (77):
- A2M (alpha-2-macroglobulin)
- ACTN1 (actinin alpha 1)
- ACTN2 (actinin alpha 2)
- ACTN4 (actinin alpha 4)
- ADA (adenosine deaminase)
- ALB (albumin)
- ALDOA (aldolase, fructose-bisphosphate A)
- APOA1 (apolipoprotein A1)
- APOB (apolipoprotein B)
- APOE (apolipoprotein E)
- APP (amyloid beta precursor protein)
- CALR (calreticulin)
- CFD (complement factor D)
- CLU (clusterin)
- DBH (dopamine beta-hydroxylase)
- DEFA3 (defensin alpha 3)
- DEFA5 (defensin alpha 5)
- EGF (epidermal growth factor)
- F13A1 (coagulation factor XIII A chain)
- F5 (coagulation factor V)
- F8 (coagulation factor VIII)
- FASLG (Fas ligand)
- FGA (fibrinogen alpha chain)
- FGB (fibrinogen beta chain)
- FGG (fibrinogen gamma chain)
- FN1 (fibronectin 1)
- GAS6 (growth arrest specific 6)
- GCG (glucagon)
- GHRL (ghrelin and obestatin prepropeptide)
- GIP (gastric inhibitory polypeptide)
- HBB (hemoglobin subunit beta)
- HGF (hepatocyte growth factor)
- HP (haptoglobin)
- HPX (hemopexin)
- HRG (histidine rich glycoprotein)
- HSP90AA1 (heat shock protein 90 alpha family class A member 1)
- HSP90B1 (heat shock protein 90 beta family member 1)
- HSPH1 (heat shock protein family H (Hsp110) member 1)
- HYOU1 (hypoxia up-regulated 1)
- IGF1 (insulin like growth factor 1)
- IGF2 (insulin like growth factor 2)
- INS (insulin)
- KNG1 (kininogen 1)
- LEFTY2 (left-right determination factor 2)
- LTF (lactotransferrin)
- MMRN1 (multimerin 1)
- PCSK1 (proprotein convertase subtilisin/kexin type 1)
- PCSK2 (proprotein convertase subtilisin/kexin type 2)
- PDGFA (platelet derived growth factor subunit A)
- PDGFB (platelet derived growth factor subunit B)
- PF4 (platelet factor 4)
- PLG (plasminogen)
- POMC (proopiomelanocortin)
- PPBP (pro-platelet basic protein)
- PROS1 (protein S)
- SAA1 (serum amyloid A1)
- SCG3 (secretogranin III)
- SCGB3A2 (secretoglobin family 3A member 2)
- SERPINA1 (serpin family A member 1)
- SERPINE1 (serpin family E member 1)
- SERPINF2 (serpin family F member 2)
- SERPING1 (serpin family G member 1)
- SPARC (secreted protein acidic and cysteine rich)
- SRGN (serglycin)
- TF (transferrin)
- TGFB1 (transforming growth factor beta 1)
- TGFB2 (transforming growth factor beta 2)
- TGFB3 (transforming growth factor beta 3)
- THBS1 (thrombospondin 1)
- TIMP1 (TIMP metallopeptidase inhibitor 1)
- TMSB4X (thymosin beta 4 X-linked)
- VEGFA (vascular endothelial growth factor A)
- VEGFB (vascular endothelial growth factor B)
- VEGFC (vascular endothelial growth factor C)
- VEGFD (vascular endothelial growth factor D)
- VWF (von Willebrand factor)
- ZG16 (zymogen granule protein 16)

Link: http://amigo.geneontology.org/amigo/term/GO:0060205
